# Macrophage, Lung, Lung Adenocarcinoma

Organism: Mus musculus
Source: CellMarker 2.0
Tissue: Lung
Condition: Lung Adenocarcinoma

Marker genes (1):
- Vimentin: experiment (PMID 33096019)

Cell Ontology: CL:0000235
Papers: Epigenomic State Transitions Characterize Tumor Progression in Mouse Lung Adenocarcinoma. Cell 2020 (PMID 33096019)
